microRNA set: MINOS1
Species: Homo sapiens
Database: miEAA, NPInter mature

microRNAs (14):
- hsa-miR-144-3p
- hsa-miR-1306-3p
- hsa-miR-520f-3p
- hsa-miR-3129-5p
- hsa-miR-199a-5p
- hsa-miR-208b-3p
- hsa-miR-499a-3p
- hsa-miR-4644
- hsa-miR-199b-5p
- hsa-miR-208a-3p
- hsa-miR-145-3p
- hsa-miR-186-3p
- hsa-miR-582-3p
- hsa-miR-493-5p
